# autosomal recessive disease

Organism: Homo sapiens
Source: DISEASES (Jensen lab), knowledge channel; confidence from 1 to 5

An autosomal genetic disease that is characterized by the presence of two mutated copies of the gene, both of which must be present in order for the disease or trait to develop.

Genes annotated directly: confidence 5, MedlinePlus (401):
AAAS, ABCA12, ABCA3, ABCC6, ABCC8, ABCG5, ABCG8, ACAD9, ACAT1, ACOX1, ACSF3, ACTA1, ACVR2B, AGL, AKAP13, ALDH3A2, ALDH7A1, ALG12, ALMS1, ALOX12B, ALOXE3, ANGPTL3, ANTXR2, APOB, APRT,
APTX, ASAH1, ASPA, ASPM, ATM, ATP11A, ATRX, AUH, AURKC, B3GALNT2, B4GAT1, BCS1L, BLM, BTD, C19orf12, CA12, CABP4, CASP14, CCDC8, CCN6, CD19, CD81, CDK5RAP2, CEP152, CERS3,
CFAP53, CFC1, CFTR, CIB2, CITED2, CLCF1, CLCNKB, CLN3, CLN5, CLN6, CLN8, CLPB, CLPP, COG5, COL11A2, COLEC10, COLEC11, CP, CPAP, CPS1, CR2, CRELD1, CRLF1, CRPPA, CSTB,
CTNS, CTSD, CUL7, CYP11B2, CYP4F22, CYP7B1, DAG1, DCAF17, DCT, DCXR, DDB2, DDX11, DGUOK, DHODH, DKC1, DNAH11, DNAH5, DNAI1, DNAJC19, DOLK, DPP9, DPY19L2, DPYS, DSG4, DSP,
EARS2, EIF2B1, EIF2B2, EIF2B3, EIF2B4, EIF2B5, ELMOD2, EMG1, EPG5, EPM2A, ERCC1, ESCO2, EVC, EVC2, F10, F13A1, F13B, F2, F5, F7, FA2H, FAM13A, FBXL4, FGA, FGB,
FGF23, FGFR2, FGG, FH, FKRP, FKTN, FLNB, FMO3, FOLR1, FOXH1, FOXN1, FRAS1, FREM2, FTCD, FXN, GAA, GALNT3, GATA4, GATM, GBE1, GCDH, GCH1, GCK, GDF1, GFM1,
GHR, GJC2, GMPPA, GNE, GNPTAB, GNPTG, GP6, GPR179, GRIP1, GRM6, GRN, HADHA, HADHB, HARS1, HARS2, HBA1, HBA2, HBB, HLA-DRB1, HPSE2, HSD17B3, HSD17B4, HSPG2, ICOS, IFT122,
IFT140, IFT43, IGHMBP2, IKZF1, IL21, INS, INSR, ITGA6, ITGB4, IVD, KAT6B, KCNJ11, KL, KNL1, LAMA2, LARGE1, LARS2, LBR, LEFTY2, LEP, LHCGR, LIPA, LIPH, LIPN, LPAR6,
LPL, LRBA, LRIT3, LRMDA, LRP2, LRP5, LYST, MAPT, MASP1, MC1R, MCCC1, MCCC2, MCPH1, MFSD8, MICA, MLH1, MLPH, MMP21, MOCOS, MPV17, MS4A1, MSH2, MSH6, MTTP, MUC5B,
MUTYH, MYH3, MYO5A, MYO5B, MYO7A, NAGA, NAGS, NAT10, NBEAL2, NBN, NFKB1, NFKB2, NGF, NGLY1, NHLRC1, NIPAL4, NKX2-5, NODAL, OBSL1, OCA2, OPA3, OTULIN, PANK2, PARN, PCDH15,
PCNT, PCSK9, PDX1, PEPD, PEX1, PEX11B, PEX13, PEX14, PEX16, PEX19, PEX26, PEX3, PEX6, PFKM, PGAP2, PGM3, PIGO, PIGV, PIK3R5, PKLR, PLA2G6, PLEC, PLG, PMM2, PMS2,
PNKP, PNP, PNPLA1, PNPLA6, POLG, POLR3A, POLR3B, POMGNT1, POMGNT2, POMK, POMT1, POMT2, POR, PPT1, PRICKLE1, PRKCD, PRKRA, PSMB8, PYGL, PYGM, RAB18, RAB27A, RAB3GAP1, RAB3GAP2, RBM8A,
RECQL4, RGS9, RGS9BP, RMRP, RNASET2, RNF216, RRM2B, RSPO4, RTEL1, RXYLT1, RYR1, SACS, SCARB2, SERAC1, SERPINC1, SESN1, SETX, SFTPA1, SFTPA2, SFTPC, SHROOM3, SI, SIL1, SLC12A3, SLC12A6,
SLC19A2, SLC24A1, SLC24A5, SLC25A20, SLC26A2, SLC26A4, SLC29A3, SLC45A2, SLC46A1, SLC52A2, SLC52A3, SLITRK6, SMAD2, SMARCAL1, SMOC1, SOST, SP110, SPART, SPG11, SPG7, SPINK5, SPR, STAC3, STIL, STN1,
STX3, SUCLA2, SUMF1, SUOX, SYNE1, TBC1D20, TBC1D24, TBXAS1, TECPR2, TERC, TERT, TGFB1, TGM1, TGM5, TH, TINF2, TK2, TLR3, TNFRSF11B, TNFRSF13B, TNFRSF13C, TOLLIP, TPM2, TPM3, TRAPPC11,
TREM2, TRNT1, TRPM1, TTN, TWNK, TYMP, TYR, TYROBP, TYRP1, UBE3B, USB1, USH1C, USH1G, UVSSA, VPS13A, VPS13B, WDR35, WDR62, WHRN, WRN, XDH, XPC, XRCC1, ZAP70, ZFYVE26,
ZIC3

Genes annotated directly: confidence 5, MedlinePlus | confidence 4, UniProtKB-KW (68):
NPHP4, TTC8, GNPAT, ZNF423, BBS2, AGPAT2, CAVIN1, NEK8, DTNBP1, BBS4, CLRN1, BLOC1S6, ERCC5, PEX12, AP3B1, USH2A, CEP290, ERCC2, HPS5, ANKS6, GLIS2, GP1BB, TTC21B, BLOC1S3, BBS9,
BBS1, HPS3, ERCC6, BSCL2, BBS12, BBS7, HPS6, PEX5, CAV1, MKS1, GP1BA, SDCCAG8, ERCC3, ERCC4, GLB1, BBS10, GM2A, INVS, HPS1, AGPS, WDR19, TRIM32, HEXA, GP9, BBS5,
HPS4, IQCB1, PEX7, MKKS, TMEM67, POLH, ERCC8, NPHP3, ADGRV1, PEX10, CEP164, ARL6, XPA, HEXB, PEX2, CDH23, CEP83, NPHP1

Genes annotated directly: confidence 4, AmyCo (5):
APOE, CLU, LTF, SAA1, SAA2

Genes annotated directly: confidence 4, UniProtKB-KW (24):
- AP3D1 (adaptor related protein complex 3 subunit delta 1)
- BBIP1 (BBSome interacting protein 1)
- BLOC1S5 (biogenesis of lysosomal organelles complex 1 subunit 5)
- CCDC28B (coiled-coil domain containing 28B)
- CFAP418 (cilia and flagella associated protein 418)
- DCDC2 (doublecortin domain containing 2)
- EGR2 (early growth response 2)
- GJB1 (gap junction protein beta 1)
- IFT172 (intraflagellar transport 172)
- IFT27 (intraflagellar transport 27)
- IFT54 (intraflagellar transport 54)
- IFT74 (intraflagellar transport 74)
- KCNJ6 (potassium inwardly rectifying channel subfamily J member 6)
- KIF7 (kinesin family member 7)
- LZTFL1 (leucine zipper transcription factor like 1)
- MAPKBP1 (mitogen-activated protein kinase binding protein 1)
- PCYT1A (phosphate cytidylyltransferase 1A, choline)
- PMP22 (peripheral myelin protein 22)
- PRX (periaxin)
- PSAP (prosaposin)
- SLC41A1 (solute carrier family 41 member 1)
- UMOD (uromodulin)
- WDPCP (WD repeat containing planar cell polarity effector)
- XPNPEP3 (X-prolyl aminopeptidase 3)

Further genes annotated to more specific terms (18):
- ELP1 (elongator acetyltransferase complex subunit 1)
- WNK1 (WNK lysine deficient protein kinase 1)
- MYBPC1 (myosin binding protein C1)
- SLURP1 (secreted LY6/PLAUR domain containing 1)
- KIF1A (kinesin family member 1A)
- TNNI2 (troponin I2, fast skeletal type)
- NSDHL (NAD(P) dependent 3-beta-hydroxysteroid dehydrogenase NSDHL)
- SCN9A (sodium voltage-gated channel alpha subunit 9)
- FBN2 (fibrillin 2)
- TTPA (alpha tocopherol transfer protein)
- AMT (aminomethyltransferase)
- TNNT3 (troponin T3, fast skeletal type)
- ABHD5 (abhydrolase domain containing 5, lysophosphatidic acid acyltransferase)
- RETREG1 (reticulophagy regulator 1)
- TPMT (thiopurine S-methyltransferase)
- UBA1 (ubiquitin like modifier activating enzyme 1)
- GLDC (glycine decarboxylase)
- MITF (melanocyte inducing transcription factor)

Identifier: DOID:0050737
Parent terms: is a autosomal genetic disease
Child terms with annotated genes: bradyopsia (2); xeroderma pigmentosum (9); Usher syndrome (11); mucosulfatidosis (1); Gitelman syndrome (2); Donohue syndrome (1); Alstrom syndrome (1); Charcot-Marie-Tooth disease type 3 (4); proteasome-associated autoinflammatory syndrome 1 (1); Walker-Warburg syndrome (13); Senior-Loken syndrome (6); cranioectodermal dysplasia (4); congenital generalized lipodystrophy (6); triple-A syndrome (3); oculocutaneous albinism (21); Bjornstad syndrome (1); Bowen-Conradi syndrome (1); 3-methylcrotonyl-CoA carboxylase deficiency (2); aceruloplasminemia (1); AGAT deficiency (1); cerebral folate receptor alpha deficiency (1); choreaacanthocytosis (1); rapadilino syndrome (1); peroxisomal acyl-CoA oxidase deficiency (1); urofacial syndrome (1); Perrault syndrome (5); Troyer syndrome (1); autosomal recessive cerebellar ataxia (12); 3MC syndrome (3); xanthinuria (2); UV-sensitive syndrome (3); 3-M syndrome (3); peeling skin syndrome (1); cold-induced sweating syndrome (2); autosomal recessive intellectual developmental disorder (3); congenital myopathy 13 (1); adenine phosphoribosyltransferase deficiency (1); Vici syndrome (1); gelatinous drop-like corneal dystrophy (3); Schimke immuno-osseous dysplasia (1); Warsaw breakage syndrome (1); poikiloderma with neutropenia (1); microcephalic osteodysplastic primordial dwarfism type II (1); permanent neonatal diabetes mellitus (5); autosomal recessive congenital ichthyosis (13); congenital disorder of deglycosylation 1 (1); junctional epidermolysis bullosa with pyloric atresia (3); Pendred syndrome (1); T-cell immunodeficiency, congenital alopecia, and nail dystrophy (1); microvillus inclusion disease (2); hypomyelinating leukodystrophy 2 (1); hypomyelinating leukodystrophy 7 (2); Griscelli syndrome (3); osteoporosis-pseudoglioma syndrome (1); right atrial isomerism (20); microphthalmia with limb anomalies (1); mal de Meleda (1); leukoencephalopathy with vanishing white matter (5); interstitial lung disease 1 (25); hereditary sensory and autonomic neuropathy type 5 (1)
